# JNK-IN-5A

Organism: Homo sapiens
Source: Enrichr library HMS LINCS KinomeScan
Set type: protein targets of a drug or compound
Resource: http://lincs.hms.harvard.edu/kinomescan/

Genes (9):
PGFRB, FGFR4, HIPK3, MYO3A, PTK6, MK09, MK13, KC1G1, MAPK10
